positive regulation of RNA splicing (GO:0033120)
Homo sapiens, miEAA, GO Annotations indirect mature

microRNAs (401):
hsa-miR-335-5p, hsa-miR-1291, hsa-miR-3157-5p, hsa-miR-620, hsa-miR-6735-3p, hsa-miR-6880-5p, hsa-miR-15b-5p, hsa-miR-486-5p, hsa-miR-125a-3p, hsa-miR-1202, hsa-miR-490-3p, hsa-miR-181c-5p, hsa-miR-2355-3p, hsa-miR-4424, hsa-miR-320d, hsa-miR-6721-5p, hsa-miR-1207-5p, hsa-miR-612, hsa-miR-192-3p, hsa-miR-526b-3p, hsa-miR-148a-3p, hsa-miR-519a-3p, hsa-miR-518c-5p, hsa-miR-106b-5p, hsa-miR-192-5p,
hsa-miR-550a-5p, hsa-miR-4743-5p, hsa-miR-5787, hsa-let-7a-5p, hsa-miR-29a-5p, hsa-miR-181a-5p, hsa-miR-4436b-5p, hsa-miR-6762-5p, hsa-miR-93-5p, hsa-miR-302c-3p, hsa-miR-4801, hsa-miR-30a-3p, hsa-miR-603, hsa-miR-4751, hsa-miR-491-5p, hsa-miR-4491, hsa-miR-2682-3p, hsa-miR-485-3p, hsa-miR-377-3p, hsa-miR-7152-5p, hsa-miR-578, hsa-miR-326, hsa-miR-204-3p, hsa-miR-1976, hsa-miR-508-5p,
hsa-miR-302d-3p, hsa-miR-4524b-5p, hsa-miR-4694-5p, hsa-miR-4284, hsa-miR-302e, hsa-miR-26a-2-3p, hsa-miR-3165, hsa-miR-194-3p, hsa-miR-107, hsa-miR-210-3p, hsa-miR-196a-5p, hsa-miR-483-3p, hsa-miR-3065-5p, hsa-miR-5189-5p, hsa-miR-520d-3p, hsa-miR-6499-5p, hsa-miR-340-5p, hsa-miR-4505, hsa-miR-766-3p, hsa-miR-6844, hsa-miR-6845-3p, hsa-let-7e-5p, hsa-miR-92a-3p, hsa-miR-519c-3p, hsa-miR-3144-5p,
hsa-miR-8071, hsa-miR-34a-5p, hsa-miR-520a-3p, hsa-miR-1246, hsa-miR-6857-3p, hsa-miR-6746-5p, hsa-miR-4471, hsa-miR-219b-3p, hsa-miR-4420, hsa-miR-7157-5p, hsa-miR-4682, hsa-miR-8063, hsa-miR-3934-5p, hsa-miR-4716-5p, hsa-miR-10b-5p, hsa-miR-4314, hsa-miR-3972, hsa-miR-744-5p, hsa-miR-301b-3p, hsa-miR-1909-3p, hsa-miR-3612, hsa-miR-3064-3p, hsa-miR-764, hsa-miR-8485, hsa-miR-3529-3p,
hsa-miR-3192-5p, hsa-miR-4775, hsa-miR-548at-5p, hsa-miR-297, hsa-miR-302a-5p, hsa-miR-586, hsa-miR-940, hsa-miR-548s, hsa-miR-7856-5p, hsa-miR-4700-3p, hsa-miR-4789-5p, hsa-miR-5685, hsa-miR-520c-3p, hsa-miR-615-3p, hsa-miR-29a-3p, hsa-miR-6845-5p, hsa-miR-155-5p, hsa-miR-6506-5p, hsa-miR-595, hsa-miR-4657, hsa-miR-1271-3p, hsa-miR-423-5p, hsa-miR-542-5p, hsa-miR-103a-3p, hsa-miR-132-3p,
hsa-miR-1270, hsa-miR-548az-5p, hsa-miR-4495, hsa-miR-4755-3p, hsa-miR-3923, hsa-miR-650, hsa-miR-4711-5p, hsa-miR-4252, hsa-miR-4429, hsa-miR-451b, hsa-miR-320c, hsa-miR-4295, hsa-miR-30a-5p, hsa-miR-496, hsa-miR-652-3p, hsa-miR-599, hsa-miR-1292-5p, hsa-miR-762, hsa-miR-335-3p, hsa-miR-20b-5p, hsa-miR-550a-3-5p, hsa-miR-218-5p, hsa-miR-486-3p, hsa-miR-1343-3p, hsa-let-7g-3p,
hsa-miR-106a-5p, hsa-miR-4699-3p, hsa-miR-23b-3p, hsa-miR-4698, hsa-miR-4642, hsa-miR-101-3p, hsa-miR-3163, hsa-miR-3145-3p, hsa-miR-3191-5p, hsa-miR-455-5p, hsa-miR-6833-3p, hsa-miR-6509-3p, hsa-miR-1226-5p, hsa-miR-6808-5p, hsa-miR-619-5p, hsa-miR-6809-3p, hsa-miR-2467-5p, hsa-miR-1288-3p, hsa-miR-4793-3p, hsa-miR-5007-5p, hsa-miR-653-3p, hsa-miR-4643, hsa-miR-671-5p, hsa-miR-665, hsa-miR-1252-5p,
hsa-miR-6836-3p, hsa-miR-455-3p, hsa-miR-1278, hsa-miR-4646-3p, hsa-miR-130b-3p, hsa-miR-4474-3p, hsa-miR-4442, hsa-miR-373-3p, hsa-miR-24-3p, hsa-miR-4486, hsa-miR-3184-5p, hsa-miR-320a-3p, hsa-miR-593-3p, hsa-miR-497-5p, hsa-miR-6873-3p, hsa-miR-6744-3p, hsa-miR-4704-5p, hsa-miR-522-3p, hsa-miR-302a-3p, hsa-miR-6512-3p, hsa-let-7b-5p, hsa-miR-324-3p, hsa-miR-29b-3p, hsa-miR-1184, hsa-miR-5590-3p,
hsa-miR-143-5p, hsa-miR-541-5p, hsa-miR-7847-3p, hsa-miR-142-5p, hsa-miR-5193, hsa-miR-30e-5p, hsa-miR-3658, hsa-miR-454-3p, hsa-miR-3187-5p, hsa-miR-221-3p, hsa-miR-4478, hsa-miR-6758-5p, hsa-miR-6884-5p, hsa-miR-520b-3p, hsa-miR-10a-5p, hsa-miR-6764-3p, hsa-miR-4450, hsa-miR-4435, hsa-miR-4768-5p, hsa-miR-550b-2-5p, hsa-miR-5093, hsa-miR-5001-5p, hsa-miR-26a-1-3p, hsa-miR-1285-3p, hsa-miR-4646-5p,
hsa-miR-3666, hsa-miR-6817-3p, hsa-miR-324-5p, hsa-miR-5006-5p, hsa-miR-30d-5p, hsa-miR-8059, hsa-miR-6742-3p, hsa-miR-18a-3p, hsa-miR-23a-3p, hsa-miR-21-5p, hsa-miR-3135a, hsa-miR-190a-3p, hsa-miR-519b-3p, hsa-miR-4508, hsa-miR-99b-5p, hsa-miR-4683, hsa-miR-924, hsa-miR-6743-5p, hsa-miR-5582-5p, hsa-miR-1245b-3p, hsa-miR-6089, hsa-miR-7110-3p, hsa-miR-4317, hsa-miR-1269b, hsa-miR-6781-3p,
hsa-miR-181b-2-3p, hsa-miR-4705, hsa-miR-101-5p, hsa-miR-26a-5p, hsa-miR-4688, hsa-miR-376a-3p, hsa-miR-296-3p, hsa-miR-5692a, hsa-miR-4492, hsa-miR-1260b, hsa-miR-4793-5p, hsa-miR-7151-5p, hsa-miR-1827, hsa-miR-646, hsa-miR-4310, hsa-miR-424-5p, hsa-miR-6893-5p, hsa-miR-4763-3p, hsa-miR-3074-5p, hsa-miR-301a-3p, hsa-miR-649, hsa-miR-4539, hsa-miR-19b-3p, hsa-miR-30e-3p, hsa-miR-298,
hsa-miR-484, hsa-miR-6849-3p, hsa-miR-4524a-5p, hsa-miR-3924, hsa-miR-485-5p, hsa-miR-30d-3p, hsa-miR-16-5p, hsa-miR-124-3p, hsa-miR-6887-3p, hsa-miR-542-3p, hsa-miR-7158-3p, hsa-miR-4695-5p, hsa-miR-1269a, hsa-miR-130a-3p, hsa-miR-6722-3p, hsa-miR-4789-3p, hsa-miR-4667-3p, hsa-miR-1277-5p, hsa-let-7a-2-3p, hsa-miR-7703, hsa-miR-30c-5p, hsa-miR-5011-5p, hsa-miR-519d-3p, hsa-miR-6749-3p, hsa-miR-6852-5p,
hsa-miR-17-5p, hsa-miR-5580-3p, hsa-miR-511-3p, hsa-miR-4731-3p, hsa-miR-580-5p, hsa-miR-330-5p, hsa-miR-4649-3p, hsa-miR-939-3p, hsa-miR-6857-5p, hsa-miR-487a-3p, hsa-miR-148b-3p, hsa-miR-3912-5p, hsa-miR-3929, hsa-miR-181b-3p, hsa-miR-302c-5p, hsa-miR-6781-5p, hsa-miR-4701-5p, hsa-miR-3161, hsa-miR-6856-5p, hsa-miR-186-5p, hsa-miR-3692-3p, hsa-miR-143-3p, hsa-miR-320b, hsa-miR-6824-3p, hsa-miR-181b-5p,
hsa-miR-4740-5p, hsa-miR-126-3p, hsa-miR-92b-3p, hsa-miR-1825, hsa-miR-4721, hsa-miR-17-3p, hsa-miR-223-5p, hsa-miR-193b-3p, hsa-miR-2113, hsa-miR-3944-5p, hsa-miR-372-3p, hsa-miR-4687-3p, hsa-miR-185-3p, hsa-miR-3152-5p, hsa-miR-4768-3p, hsa-miR-4529-5p, hsa-miR-520e-3p, hsa-miR-8081, hsa-miR-30b-5p, hsa-miR-302b-3p, hsa-miR-6838-5p, hsa-miR-3941, hsa-miR-128-3p, hsa-miR-4719, hsa-miR-181d-5p,
hsa-miR-1227-3p, hsa-miR-4515, hsa-miR-199b-5p, hsa-miR-6720-5p, hsa-miR-218-1-3p, hsa-miR-302f, hsa-miR-215-5p, hsa-miR-15a-5p, hsa-miR-9-3p, hsa-miR-4722-5p, hsa-miR-6878-3p, hsa-miR-503-5p, hsa-miR-362-3p, hsa-miR-4690-3p, hsa-miR-3187-3p, hsa-miR-323a-5p, hsa-miR-466, hsa-miR-3173-3p, hsa-miR-6783-3p, hsa-miR-567, hsa-miR-152-3p, hsa-miR-4477b, hsa-miR-19a-3p, hsa-miR-5680, hsa-miR-3178,
hsa-miR-146a-5p, hsa-miR-4680-5p, hsa-miR-448, hsa-miR-199a-5p, hsa-miR-4757-5p, hsa-miR-588, hsa-miR-6888-5p, hsa-miR-195-5p, hsa-miR-627-5p, hsa-miR-7160-5p, hsa-miR-20a-5p, hsa-miR-6860, hsa-miR-26b-5p, hsa-miR-1296-3p, hsa-miR-548t-5p, hsa-miR-6771-5p, hsa-miR-299-3p, hsa-miR-329-3p, hsa-miR-6891-5p, hsa-miR-432-5p, hsa-miR-224-3p, hsa-miR-376c-3p, hsa-miR-4498, hsa-miR-212-3p, hsa-miR-539-5p,
hsa-miR-3934-3p
